autosomal recessive Emery-Dreifuss muscular dystrophy 3
Xenopus tropicalis, Alliance of Genome Resources disease annotations

An Emery-Dreifuss muscular dystrophy that has material basis in an autosomal recessive mutation of the LMNA gene on chromosome 1q22.

Identifier: DOID:0070248
Synonyms: atypical Emery-Dreifuss muscular dystrophy, autosomal recessive; EDMD3
Parent terms: is a autosomal recessive disease; is a Autosomal Emery-Dreifuss Muscular Dystrophy
Evidence codes: IEA electronic annotation

Associated genes (4):
- lmnb1 (lamin B1): implicated via orthology, IEA based on LamC (Dme)
- lmnb3 (lamin B3): implicated via orthology, IEA based on LamC (Dme)
- lmnb2 (lamin B2): implicated via orthology, IEA based on LamC (Dme)
- lmna (lamin A/C): implicated via orthology, IEA based on LMNA (Hsa), LamC (Dme)
